Set: IFNG signaling activates MAPKs
Species: Homo sapiens
Database: Harmonizome dataset Reactome Pathways 2024
Link: https://reactome.org/PathwayBrowser/#/R-HSA-9732724
Set type: pathway
Association: protein-pathway associations from curated pathways
Measurement: association by literature curation

Genes (8):
IFNG IFNGR1 IFNGR2 JAK1 JAK2 MAPK1 MAPK3 RAF1
